Organism: Caenorhabditis elegans
Source: TransmiR v3, ChIP-seq

Level 1: binding at a predicted promoter (1):
cel-mir-249

Transcription factor: daf-12 (Nuclear hormone receptor HR3;Nuclear hormone receptor family member daf-12)
